Regulator: NKX2-2 (NK2 homeobox 2)
Species: Homo sapiens
Database: RegNetwork

Targets (321):
ACBD5, ADK, ADM, AGPS, AGTR1, ANK2, ANKRD2, ANKRD40, ANO4, ANXA2P3, AR, ARID5B, ARPP21, ASAH2, ASB4, ASIC5, ATP2C1, BACH1, BCL11A, BHLHE22, BHLHE41, C4A, C4B, C4B_2, CA5B,
CADM1, CADPS2, CAGE1, CCDC107, CCDC59, CD37, CDC42BPA, CDKN2C, CDRT4, CHAT, CHRM1, CKS2, CNTN6, COPB1, CORO2B, COX18, CPEB3, CPO, CPS1-IT1, CREB5, CSF3, CWC27, CYB561A3, DENND6A, DHRS9,
DIAPH1, DIAPH3, DIP2A-IT1, DLG2, DMD, DNAJB7, DNAJC17, DPPA2P3, DPYSL2, DSCAML1, DSEL, EFNA3, ELAVL2, ELFN1, ELL3, EPN1, EPS15, ESRRG, ETV5, EVA1A, FAM229A, FANCB, FGF16, FLAD1, FOXG1,
FOXP1, FOXP2, FYN, GABPA, GABRB3, GALNT16, GCK, GGA3, GNAT1, GPBP1, GPC3, GPR25, GRID1-AS1, GRIK1-AS2, GRWD1, GSK3B, GTF2H2, HBS1L, HDAC8, HGH1, HHEX, HOXA3, HOXB7, HPSE2, HS3ST2,
IAPP, IMMP2L, INS, INSRR, IRAK1, ITPKB, ITPR1, JMJD8, KCNC2, KCND1, KCNIP4, KCNJ3, KRT36, KRTAP11-1, KRTCAP2, LGR6, LHX5, LIM2, LIN28A, LINC00921, LINC00926, LINC01122, LINC01551, LOC100506321, LOC441204,
LOC646903, LOH12CR2, LPP, LRRC52, LUC7L, MAIP1, MAMDC2, MANSC1, MBD1, MBNL1, ME1, MED9, MEF2C, MEG8, MFSD11, MIR1200, MIR1207, MIR124-2HG, MIR1244-1, MIR1244-2, MIR1244-3, MIR137, MIR1471, MIR1538, MIR214,
MIR218-2, MIR221, MIR222, MIR2278, MIR2682, MIR3152, MIR3153, MIR3660, MIR374A, MIR378E, MIR4453, MIR4453HG, MIR452, MIR4530, MIR455, MIR4641, MIR4657, MIR4663, MIR4719, MIR4720, MIR4734, MIR4768, MIR5002, MIR545, MIR611,
MIR718, MIR99A, MIRLET7C, MRPL50, MRPS18B, MTBP, MUC15, MYH2, MYL1, MYO1G, N4BP2L2-IT2, NEBL, NEDD4, NKX6-1, NLRC4, NOX3, NPPA, NPTX2, NPY5R, NR0B1, NR4A3, NUP214, NXF1, OLIG2, OR10A6,
OR10G7, OR2A20P, OR2A9P, OR5B21, OTP, P2RX7, PBX1, PCARE, PCDH9-AS3, PDE4D, PDIA3, PDZRN4, PEX1, PIK3R6, PIR, PIR-FIGF, PITPNM2, PITX2, PKD2L2, PLA2G4F, PLCH1, PLS1, PMCH, POLR3GL, POU2AF1,
PPP1R12A, PPP1R17, PROS1, PRRG2, PSMD6-AS2, PSMG2, QDPR, RAG1, RANBP10, RASGRF2, RBFOX2, RC3H2, RFX3, RGS10, RGS3, RGS4, RHPN1-AS1, RNU6-67P, RORC, RPL30, RPL34, RPP30, RPS17, RS1, RUNX2,
SAMD1, SAP25, SCAI, SCARF2, SCARNA7, SCP2D1-AS1, SEL1L3, SELENOH, SERPINA1, SERTAD2, SETD1B, SETD7, SGK1, SH2D7, SH3GL2, SHB, SLC17A8, SLC18A3, SLC35F3, SLC6A10P, SLC6A8, SMAP2, SMG1P2, SNX14, SPATA20,
SPMIP7, SPO11, STAG2, STAG3, STIMATE, STIMATE-MUSTN1, STX16, STX16-NPEPL1, SYT13, TAFA1, TASOR, TBR1, TBX22, TENM1, TEX2, THRB, THUMPD2, TMEFF2, TMEM256, TMEM256-PLSCR3, TMEM258, TMOD1, TP63, TRA2A, TRAF3IP2,
TRAPPC13, UBN1, UGP2, UHRF1, USP21, VCAN, VSTM2A, VSTM2L, WDR24, WNT2B, WWC2-AS2, ZDHHC2, ZFR, ZFX, ZFY, ZFYVE1, ZHX2, ZIC3, ZMAT2, ZNF503-AS1, ZNF608
